Relations of Homo sapiens P3H3 in curated interaction databases, through Pathway Commons

P3H3 interacts with ACTN2 (HPRD) [PMID 11309420]; ACTN3 (HPRD) [PMID 11309420]; ADAMTS12 (BioGRID) [PMID 33961781]; ADAMTS4 (BioGRID) [PMID 33961781]; ADIPOQ (BioGRID) [PMID 33961781]; ALPP (BioGRID) [PMID 33961781]; ANKDD1A (BioGRID) [PMID 33961781]; ANKRD23 (HPRD) [PMID 14583192]; BRD1 (BioGRID) [PMID 31753913]; C1QA (BioGRID) [PMID 33961781]; C1QB (IntAct/BioGRID) [PMID 26186194, 28514442, 33961781]; C1QTNF2 (IntAct/BioGRID) [PMID 26186194, 28514442, 33961781]; C1QTNF7 (BioGRID) [PMID 33961781]; C1QTNF8 (BioGRID) [PMID 33961781]; C1QTNF9 (IntAct/BioGRID) [PMID 26186194, 28514442, 33961781]; C1QTNF9B (BioGRID) [PMID 33961781]; C1orf54 (BioGRID) [PMID 33961781]; CA6 (BioGRID) [PMID 33961781]; CBLN4 (BioGRID) [PMID 33961781]; CCL3 (BioGRID) [PMID 33961781]; CEACAM8 (BioGRID) [PMID 33961781]; CFC1 (BioGRID) [PMID 33961781]; COL1A1 (IntAct) [PMID 26848503]; COLQ (IntAct/BioGRID) [PMID 28514442, 33961781]; CPSF6 (BioGRID) [PMID 35271311].
P3H3 interacts with DCAF8L2 (BioGRID) [PMID 33961781]; DHH (BioGRID) [PMID 33961781]; DNAJB9 (BioGRID) [PMID 33961781]; EDN3 (BioGRID) [PMID 33961781]; EMILIN3 (BioGRID) [PMID 33961781]; EPDR1 (BioGRID) [PMID 33961781]; EPHA7 (BioGRID) [PMID 33961781]; FASLG (IntAct/BioGRID) [PMID 26186194, 28514442, 33961781]; FGFR3 (IntAct) [PMID 32814053]; FIBIN (BioGRID) [PMID 33961781]; GGH (BioGRID) [PMID 33961781]; GIP (BioGRID) [PMID 33961781]; HNRNPCL2 (BioGRID) [PMID 33961781]; HRG (BioGRID) [PMID 33961781]; HSPA5 (BioGRID) [PMID 33961781]; HSPA8 (IntAct/BioGRID) [PMID 28514442, 33961781]; HTT (IntAct) [PMID 32814053]; HULC (BioGRID) [PMID 32572027]; IDE (IntAct/BioGRID) [PMID 28514442, 33961781]; IDS (IntAct/BioGRID) [PMID 26186194, 28514442, 33961781]; IGFBP4 (BioGRID) [PMID 33961781]; IL5RA (BioGRID) [PMID 33961781]; INSL5 (IntAct/BioGRID) [PMID 28514442, 33961781]; KEAP1 (IntAct/BioGRID) [PMID 28514442, 33961781]; KIRREL2 (BioGRID) [PMID 26186194].
P3H3 interacts with KNG1 (IntAct/BioGRID) [PMID 26186194, 28514442, 33961781]; KRT31 (IntAct/BioGRID) [PMID 32296183]; KRTAP1-3 (IntAct/BioGRID) [PMID 32296183]; KRTAP12-3 (IntAct/BioGRID) [PMID 32296183]; KRTAP9-2 (IntAct/BioGRID) [PMID 32296183]; LGI1 (BioGRID) [PMID 33961781]; LIPG (BioGRID) [PMID 33961781]; LRRC59 (BioGRID) [PMID 34079125]; MFAP4 (BioGRID) [PMID 33961781]; MRPS18B (BioGRID) [PMID 33961781]; NCR3 (BioGRID) [PMID 33961781]; NDC80 (HPRD) [PMID 11309420]; NEB (HPRD) [PMID 11309420]; OLFM4 (IntAct/BioGRID) [PMID 26186194, 28514442, 33961781]; OPTN (IntAct) [PMID 32814053]; OS9 (IntAct/BioGRID) [PMID 28514442, 33961781]; P3H1 (BioGRID) [PMID 33961781]; PDGFRA (BioGRID) [PMID 33961781]; PDIA4 (BioGRID) [PMID 34079125]; PI15 (BioGRID) [PMID 33961781]; PLAUR (IntAct/BioGRID) [PMID 26186194, 28514442, 33961781]; PLOD1 (IntAct/BioGRID) [PMID 28514442, 33961781]; PRELP (BioGRID) [PMID 33961781]; PRG2 (BioGRID) [PMID 33961781]; PRR4 (BioGRID) [PMID 33961781].
P3H3 interacts with PTCH1 (BioGRID) [PMID 33961781]; PTPRK (IntAct/BioGRID) [PMID 26186194, 28514442, 33961781]; RLN1 (BioGRID) [PMID 33961781]; RTN4R (BioGRID) [PMID 33961781]; SCGB1D2 (HPRD) [PMID 11309420]; SCGB2A2 (IntAct/BioGRID) [PMID 28514442, 33961781]; SDF2L1 (BioGRID) [PMID 33961781]; SFTPA2 (BioGRID) [PMID 33961781]; SIRPD (BioGRID) [PMID 33961781]; SOCS7 (BioGRID) [PMID 33961781]; SPMAP2 (BioGRID) [PMID 33961781]; SPRED1 (IntAct) [PMID 32814053]; TGOLN2 (BioGRID) [PMID 35696571]; TMEM106B (BioGRID) [PMID 33545068]; TMEM25 (IntAct/BioGRID) [PMID 26186194, 28514442, 33961781]; TRIM25 (BioGRID) [PMID 29117863]; TRIM55 (IntAct/BioGRID) [PMID 31391242]; TRIM63 (IntAct/BioGRID) [PMID 31391242]; TRIM67 (BioGRID) [PMID 36215168]; UBQLN1 (IntAct) [PMID 32814053]; WWP2 (BioGRID) [PMID 31048545].